Organism: Dictyostelium discoideum
Source: Gene Ontology annotations
Aspect: molecular function
Evidence codes: IBA biological aspect of ancestor; IEA electronic annotation

Genes annotated directly (2):
- enoA (2-phospho-D-glycerate hydrolase): enables, IEA; IBA
- enoB (2-phospho-D-glycerate hydrolase): enables, IEA; IBA

GO term: phosphopyruvate hydratase activity
Catalysis of the reaction: 2-phospho-D-glycerate = phosphoenolpyruvate + H2O.
Identifier: GO:0004634
Synonyms: 2-phospho-D-glycerate-hydrolase activity
Parent terms: is a hydro-lyase activity
